Kinase: GSK3A (glycogen synthase kinase 3 alpha)
Organism: Homo sapiens
Source: KEA3, PTMsigDB library
Content: substrates from PTMsigDB

Substrates (22):
- AKT1 (AKT serine/threonine kinase 1)
- ANKRD28 (ankyrin repeat domain 28)
- BCL2L1 (BCL2 like 1)
- BCL3 (BCL3 transcription coactivator)
- CCNE1 (cyclin E1)
- CTNNB1 (catenin beta 1)
- CTPS1 (CTP synthase 1)
- DPYSL2 (dihydropyrimidinase like 2)
- GSK3A (glycogen synthase kinase 3 alpha)
- IL17RA (interleukin 17 receptor A)
- LRP6 (LDL receptor related protein 6)
- MAP3K11 (mitogen-activated protein kinase kinase kinase 11)
- MAPT (microtubule associated protein tau)
- MITF (melanocyte inducing transcription factor)
- MYC (MYC proto-oncogene, bHLH transcription factor)
- NDRG1 (N-myc downstream regulated 1)
- NIFK (nucleolar protein interacting with the FHA domain of MKI67)
- PKD2 (polycystin 2, transient receptor potential cation channel)
- RICTOR (RPTOR independent companion of MTOR complex 2)
- STMN3 (stathmin 3)
- UNG (uracil DNA glycosylase)
- USF1 (upstream transcription factor 1)
